SLC14A1 (Homo sapiens): relations recorded in MSigDB transcription factor motif sets

SLC14A1 has its expression controlled by FOXA1; GATA1; LEF1; MAZ; MEF2A.